# Anterior pituitary dysgenesis

Organism: Homo sapiens
Source: Human Phenotype Ontology gene annotations

Absence or underdevelopment of the anterior pituitary gland, also known as the adenohypophysis.

Genes with this phenotype in their diseases (1):
- POU3F4 (POU class 3 homeobox 4): Xq21 microdeletion syndrome (ORPHA:1435)

Further genes annotated to more specific terms (41):
OCA2, GLI2, GHRHR, LHX3, LHX4, TBC1D32, IFT56, FGFR1, FOXA2, SOX2, ZRSR2, NDN, SIX3, GATA6, ROBO1, RBM28, RNPC3, SOX3, SLC30A7, HESX1, VANGL2, ZSWIM6, CDC42BPB, POU1F1, PNPLA6,
PTDSS1, MAGEL2, GH1, NONO, PROKR2, OTX2, SIX6, SNRPN, HID1, ARNT2, SMAD2, MTHFR, TBX3, DMXL2, MADD, PROP1

Identifier: HP:0010625
Synonyms: Adenohypophysis
Parent terms: is a Abnormality of the anterior pituitary
Child terms with annotated genes: Anterior pituitary agenesis (11); Anterior pituitary hypoplasia (39)
